Organism: Mus musculus
Source: Gene Ontology annotations
Aspect: molecular function
Evidence codes: IBA biological aspect of ancestor; IEA electronic annotation; ISO sequence orthology; ISS sequence or structural similarity

Genes annotated directly (3):
- Slc25a16 (solute carrier family 25 (mitochondrial carrier, Graves disease autoantigen), member 16): enables, ISS; IBA; IEA; ISO
- Slc25a17 (solute carrier family 25 (mitochondrial carrier, peroxisomal membrane protein), member 17): enables, ISS; IBA; IEA; ISO
- Slc25a42 (solute carrier family 25, member 42): enables, ISS; IEA; ISO

GO term: coenzyme A transmembrane transporter activity
Enables the transfer of coenzyme A from one side of a membrane to the other. Coenzyme A, 3'-phosphoadenosine-(5')diphospho(4')pantatheine, is an acyl carrier in many acylation and acyl-transfer reactions in which the intermediate is a thiol ester.
Identifier: GO:0015228
Parent terms: is a organophosphate ester transmembrane transporter activity; is a nucleobase-containing compound transmembrane transporter activity; is a sulfur compound transmembrane transporter activity
